Organism: Homo sapiens
Source: Enrichr library GO Biological Process 2026
Set type: genes annotated to a Gene Ontology biological process
Resource: http://www.geneontology.org/

Genes (21):
AFG2B, AUP1, DERL1, DERL2, ERLEC1, FAF2, HERPUD1, HM13, HSP90B1, MAP1LC3C, NPLOC4, OS9, SEC13, SEC61B, SEL1L, SELENOS, SYVN1, TECPR2, TMEM129, UFD1, VCP

Set: Protein Exit From Endoplasmic Reticulum (GO:0032527)
